Organism: Homo sapiens
Source: GeneSigDB
Tissue: Head and Neck Cancer
Study organism: Human
Platform: affy_U133Plus2
Source paper: PMID 16467079, Table3b1

Genes (12):
MCCC1, MBNL1, PIK3CA, DVL3, ABCC5, EIF4G1, PPP1R2, GMPS, ECT2, MAP3K13, NCBP2, SHOX2

Signature: HeadandNeck_Slebos06_17genes
Table 3b. List of genes on chromosome 3q with high expression levels in HPV+ tumors Statistically significant expression difference with false-discovery rate (FDR) <1%
